# phosphatidylinositol dephosphorylation

Organism: Danio rerio
Source: Gene Ontology annotations
Aspect: biological process
Evidence codes: IBA biological aspect of ancestor; IDA direct assay; IEA electronic annotation; IMP mutant phenotype; ISS sequence or structural similarity

The process of removing one or more phosphate groups from a phosphatidylinositol.

Genes annotated directly (10):
- inpp5f (inositol polyphosphate-5-phosphatase F): involved in, IBA
- mtmr2 (myotubularin related protein 2): involved in, ISS; IBA
- mtmr3 (myotubularin related protein 3): involved in, IBA; IEA
- mtmr7b (myotubularin related protein 7b): involved in, IBA
- mtmr8 (myotubularin related protein 8): involved in, IBA
- ocrl (OCRL inositol polyphosphate-5-phosphatase): acts upstream of or within, IMP PMID:22210625 | involved in, IEA
- ptena (phosphatase and tensin homolog A): acts upstream of or within, IMP PMID:16193492; IDA PMID:17704803 | involved in, IEA
- ptenb (phosphatase and tensin homolog B): acts upstream of or within, IMP PMID:16193492; IDA PMID:17704803 | involved in, IEA
- sacm1la (SAC1 like phosphatidylinositide phosphatase a): involved in, ISS; IBA
- sacm1lb (SAC1 like phosphatidylinositide phosphatase b): involved in, ISS; IBA

Genes annotated directly: involved in, IEA (17):
bpnt1, bpnt2, fig4a, inpp1, inpp5a, inpp5b, inpp5d, inpp5ja, inpp5jb, inpp5ka, inpp5kb, inpp5l, inppl1a, inppl1b, mtmr1a, mtmr4, synj1

Genes annotated directly: involved in, IEA; IBA (4):
pip4p1a, pip4p2, pip4p1b, inpp5e

Identifier: GO:0046856
Synonyms: phosphoinositide dephosphorylation
Parent terms: is a phosphatidylinositol metabolic process; is a phospholipid dephosphorylation
